Organism: Homo sapiens
Source: KEA3, PhosphoNetworks.rawKSI library
Content: substrates found on protein microarrays (PhosphoNetworks)

Substrates (128):
- RBM38 (RNA binding motif protein 38)
- TCEAL6 (transcription elongation factor A like 6)
- NCBP2 (nuclear cap binding protein subunit 2)
- TERF2IP (TERF2 interacting protein)
- PSMA8 (proteasome 20S subunit alpha 8)
- NOC2L (NOC2 like nucleolar associated transcriptional repressor)
- CRIP2 (cysteine rich protein 2)
- WDR45B (WD repeat domain 45B)
- SNUPN (snurportin 1)
- ZHX3 (zinc fingers and homeoboxes 3)
- ZHX1 (zinc fingers and homeoboxes 1)
- CBX1 (chromobox 1)
- GAS7 (growth arrest specific 7)
- MAP4K5 (mitogen-activated protein kinase kinase kinase kinase 5)
- ERCC6L (ERCC excision repair 6 like DNA helicase)
- BFAR (bifunctional apoptosis regulator)
- GPBP1L1 (GC-rich promoter binding protein 1 like 1)
- BAX (BCL2 associated X, apoptosis regulator)
- SAFB2 (scaffold attachment factor B2)
- METTL3 (methyltransferase 3, N6-adenosine-methyltransferase complex catalytic subunit)
- ZBTB18 (zinc finger and BTB domain containing 18)
- XRCC1 (X-ray repair cross complementing 1)
- PRKAR1A (protein kinase cAMP-dependent type I regulatory subunit alpha)
- MPP1 (MAGUK p55 scaffold protein 1)
- ATF6 (activating transcription factor 6)
- XRCC4 (X-ray repair cross complementing 4)
- MTA1 (metastasis associated 1)
- ASAP2 (ArfGAP with SH3 domain, ankyrin repeat and PH domain 2)
- ANXA2 (annexin A2)
- PRKACB (protein kinase cAMP-activated catalytic subunit beta)
- TBX20 (T-box transcription factor 20)
- ARFGAP2 (ARF GTPase activating protein 2)
- HLCS (holocarboxylase synthetase)
- KCNIP2 (potassium voltage-gated channel interacting protein 2)
- DNAJB2 (DnaJ heat shock protein family (Hsp40) member B2)
- STIP1 (stress induced phosphoprotein 1)
- MIS18BP1 (MIS18 binding protein 1)
- PAGE4 (PAGE family member 4)
- EXOSC5 (exosome component 5)
- CC2D1A (coiled-coil and C2 domain containing 1A)
- STUB1 (STIP1 homology and U-box containing protein 1)
- RPS6KA2 (ribosomal protein S6 kinase A2)
- PQBP1 (polyglutamine binding protein 1)
- LAS1L (LAS1 like ribosome biogenesis factor)
- PSMA6 (proteasome 20S subunit alpha 6)
- ZCCHC14 (zinc finger CCHC-type containing 14)
- FOXN3 (forkhead box N3)
- HHAT (hedgehog acyltransferase)
- UBE2A (ubiquitin conjugating enzyme E2 A)
- NUP133 (nucleoporin 133)
- TMSB4XP8 (TMSB4X pseudogene 8)
- LZTFL1 (leucine zipper transcription factor like 1)
- EP400 (E1A binding protein p400)
- RPA2 (replication protein A2)
- ZNF207 (zinc finger protein 207)
- RBM17 (RNA binding motif protein 17)
- PDLIM5 (PDZ and LIM domain 5)
- ARID3A (AT-rich interaction domain 3A)
- SSX2 (SSX family member 2)
- CSRP1 (cysteine and glycine rich protein 1)
- IL17B (interleukin 17B)
- SP100 (SP100 nuclear body protein)
- UBXN1 (UBX domain protein 1)
- LRRFIP1 (LRR binding FLII interacting protein 1)
- RUVBL2 (RuvB like AAA ATPase 2)
- EIF4H (eukaryotic translation initiation factor 4H)
- MDM2 (MDM2 proto-oncogene)
- MAGEB6 (MAGE family member B6)
- GDI2 (GDP dissociation inhibitor 2)
- SF3B4 (splicing factor 3b subunit 4)
- AK2 (adenylate kinase 2)
- HAGH (hydroxyacylglutathione hydrolase)
- CENPS (centromere protein S)
- SRRM3 (serine/arginine repetitive matrix 3)
- PPP1R13L (protein phosphatase 1 regulatory subunit 13 like)
- ASPSCR1 (ASPSCR1 tether for SLC2A4, UBX domain containing)
- LUZP1 (leucine zipper protein 1)
- RUVBL1 (RuvB like AAA ATPase 1)
- NMRAL1 (NmrA like redox sensor 1)
- NAP1L1 (nucleosome assembly protein 1 like 1)
- ASCC1 (activating signal cointegrator 1 complex subunit 1)
- PRDX5 (peroxiredoxin 5)
- POP7 (POP7 ribonuclease P/MRP subunit)
- RXRG (retinoid X receptor gamma)
- ZC3H7A (zinc finger CCCH-type containing 7A)
- SARS1 (seryl-tRNA synthetase 1)
- TDP2 (tyrosyl-DNA phosphodiesterase 2)
- PAXBP1 (PAX3 and PAX7 binding protein 1)
- CSDE1 (cold shock domain containing E1)
- AGFG2 (ArfGAP with FG repeats 2)
- NASP (nuclear autoantigenic sperm protein)
- FGR (FGR proto-oncogene, Src family tyrosine kinase)
- HPCA (hippocalcin)
- CBFA2T3 (CBFA2/RUNX1 partner transcriptional co-repressor 3)
- CSRP3 (cysteine and glycine rich protein 3)
- ENO1 (enolase 1)
- R3HDM2 (R3H domain containing 2)
- HNRNPK (heterogeneous nuclear ribonucleoprotein K)
- SFMBT1 (Scm like with four mbt domains 1)
- ANKS1A (ankyrin repeat and sterile alpha motif domain containing 1A)
- CTTN (cortactin)
- CHGB (chromogranin B)
- SNRNP70 (small nuclear ribonucleoprotein U1 subunit 70)
- NEUROD1 (neuronal differentiation 1)
- SUFU (SUFU negative regulator of hedgehog signaling)
- ABI2 (abl interactor 2)
- KHDC4 (KH domain containing 4, pre-mRNA splicing factor)
- KHDRBS2 (KH RNA binding domain containing, signal transduction associated 2)
- ARAP1 (ArfGAP with RhoGAP domain, ankyrin repeat and PH domain 1)
- NFATC4 (nuclear factor of activated T cells 4)
- ZCCHC8 (zinc finger CCHC-type containing 8)
- ZMYM3 (zinc finger MYM-type containing 3)
- HCLS1 (hematopoietic cell-specific Lyn substrate 1)
- ZMYM5 (zinc finger MYM-type containing 5)
- SRSF4 (serine and arginine rich splicing factor 4)
- APBB1 (amyloid beta precursor protein binding family B member 1)
- CCDC40 (coiled-coil domain 40 molecular ruler complex subunit)
- TRIP10 (thyroid hormone receptor interactor 10)
- UTP18 (UTP18 small subunit processome component)
- ZYX (zyxin)
- PLG (plasminogen)
- ACAP2 (ArfGAP with coiled-coil, ankyrin repeat and PH domains 2)
- MDM4 (MDM4 regulator of p53)
- ZNF428 (zinc finger protein 428)
- CHEK2 (checkpoint kinase 2)
- TSC22D4 (TSC22 domain family member 4)
- TREX1 (three prime repair exonuclease 1)
- POU6F1 (POU class 6 homeobox 1)

Kinase: RPS6KA4 (ribosomal protein S6 kinase A4)
